Organism: Mus musculus
Source: Gene Ontology annotations
Aspect: biological process
Evidence codes: IEA electronic annotation; ISO sequence orthology; ISS sequence or structural similarity

Genes annotated directly (3):
- Pla2g1b (phospholipase A2, group IB, pancreas): involved in, ISS; IEA; ISO
- Pla2r1 (phospholipase A2 receptor 1): involved in, IEA; ISO
- Ppargc1a (peroxisome proliferative activated receptor, gamma, coactivator 1 alpha): involved in, ISO

GO term: positive regulation of podocyte apoptotic process
Any process that activates or increases the frequency, rate or extent of glomerular visceral epithelial cell apoptotic process.
Identifier: GO:1904635
Synonyms: positive regulation of glomerular podocyte apoptotic process; positive regulation of glomerular visceral epithelial cell apoptotic process; up regulation of glomerular podocyte apoptotic process; up regulation of glomerular visceral epithelial cell apoptotic process; up regulation of podocyte apoptotic process; up-regulation of glomerular podocyte apoptotic process
Parent terms: is a positive regulation of epithelial cell apoptotic process; is a regulation of podocyte apoptotic process
Regulates: positively regulates podocyte apoptotic process
